Organism: Gallus gallus
Source: Gene Ontology annotations
Aspect: molecular function
Evidence codes: IBA biological aspect of ancestor; IEA electronic annotation

Genes annotated directly (3):
- GGT2 (gamma-glutamyltransferase 2): enables, IEA
- GGT5 (gamma-glutamyltransferase 5): enables, IEA; IBA
- GGT7 (gamma-glutamyltransferase 7): enables, IEA; IBA

GO term: glutathione gamma-glutamate hydrolase
Catalysis of the reaction: glutathione + H2O = L-cysteinylglycine + L-glutamate.
Identifier: GO:0036374
Synonyms: glutathione hydrolase activity
Parent terms: is a omega peptidase activity; is a threonine-type peptidase activity
